Organism: Rattus norvegicus
Source: Rat Genome Database Pathway Ontology annotations
Evidence codes: IEP expression pattern; ISO sequence orthology

Genes annotated directly (3):
- Adipoq (adiponectin, C1Q and collagen domain containing): ISO PMID:16823476
- Adipor1 (adiponectin receptor 1): ISO PMID:16823476
- Adipor2 (adiponectin receptor 2): IEP PMID:24797033; ISO PMID:16823476; ISO PMID:18755807; 1 more

Pathway: adiponectin signaling pathway
Adiponectin signaling, by a hormone secreted by the adipose tissue, impacts on metabolic pathways such as glucose and lipid metabolism, possibly via activation of the AMPK pathway. Its deregulation has been linked to obesity, cardiovascular diseases, diabetes and metabolic syndrome.
Identifier: PW:0000563
Parent terms: is a peptide and protein hormone signaling pathway
